# Olfactory receptors, family 5 (OR5)

Organism: Homo sapiens
Source: HGNC gene groups

Members (111):
- OR5BM1P (olfactory receptor family 5 subfamily BM member 1 pseudogene)
- OR5B17 (olfactory receptor family 5 subfamily B member 17)
- OR5AL1 (olfactory receptor family 5 subfamily AL member 1 (gene/pseudogene))
- OR5M14P (olfactory receptor family 5 subfamily M member 14 pseudogene)
- OR5B21 (olfactory receptor family 5 subfamily B member 21)
- OR5M7P (olfactory receptor family 5 subfamily M member 7 pseudogene)
- OR5M10 (olfactory receptor family 5 subfamily M member 10)
- OR5M3 (olfactory receptor family 5 subfamily M member 3)
- OR5J7P (olfactory receptor family 5 subfamily J member 7 pseudogene)
- OR5M8 (olfactory receptor family 5 subfamily M member 8)
- OR5S1P (olfactory receptor family 5 subfamily S member 1 pseudogene)
- OR5BN1P (olfactory receptor family 5 subfamily BN member 1 pseudogene)
- OR5AC4P (olfactory receptor family 5 subfamily AC member 4 pseudogene)
- OR5F1 (olfactory receptor family 5 subfamily F member 1)
- OR5G3 (olfactory receptor family 5 subfamily G member 3 (gene/pseudogene))
- OR5AU1 (olfactory receptor family 5 subfamily AU member 1)
- OR5A2 (olfactory receptor family 5 subfamily A member 2)
- OR5D18 (olfactory receptor family 5 subfamily D member 18)
- OR5T3 (olfactory receptor family 5 subfamily T member 3)
- OR5V1 (olfactory receptor family 5 subfamily V member 1)
- OR5BC1P (olfactory receptor family 5 subfamily BC member 1 pseudogene)
- OR5D15P (olfactory receptor family 5 subfamily D member 15 pseudogene)
- OR5H8 (olfactory receptor family 5 subfamily H member 8 (gene/pseudogene))
- OR5AK1P (olfactory receptor family 5 subfamily AK member 1 pseudogene)
- OR5A1 (olfactory receptor family 5 subfamily A member 1)
- OR5BH1P (olfactory receptor family 5 subfamily BH member 1 pseudogene)
- OR5AM1P (olfactory receptor family 5 subfamily AM member 1 pseudogene)
- OR5AN2P (olfactory receptor family 5 subfamily AN member 2 pseudogene)
- OR5G1P (olfactory receptor family 5 subfamily G member 1 pseudogene)
- OR5AK4P (olfactory receptor family 5 subfamily AK member 4 pseudogene)
- OR5J1P (olfactory receptor family 5 subfamily J member 1 pseudogene)
- OR5B2 (olfactory receptor family 5 subfamily B member 2)
- OR5T2 (olfactory receptor family 5 subfamily T member 2)
- OR5L1 (olfactory receptor family 5 subfamily L member 1)
- OR5H3P (olfactory receptor family 5 subfamily H member 3 pseudogene)
- OR5W1P (olfactory receptor family 5 subfamily W member 1 pseudogene)
- OR5B3 (olfactory receptor family 5 subfamily B member 3)
- OR5L2 (olfactory receptor family 5 subfamily L member 2)
- OR5P4P (olfactory receptor family 5 subfamily P member 4 pseudogene)
- OR5AP1P (olfactory receptor family 5 subfamily AP member 1 pseudogene)
- OR5T1 (olfactory receptor family 5 subfamily T member 1)
- OR5AR1 (olfactory receptor family 5 subfamily AR member 1)
- OR5K2 (olfactory receptor family 5 subfamily K member 2)
- OR5AW1P (olfactory receptor family 5 subfamily AW member 1 pseudogene)
- OR5BB1P (olfactory receptor family 5 subfamily BB member 1 pseudogene)
- OR5BQ1P (olfactory receptor family 5 subfamily BQ member 1 pseudogene)
- OR5BJ1P (olfactory receptor family 5 subfamily BJ member 1 pseudogene)
- OR5M4P (olfactory receptor family 5 subfamily M member 4 pseudogene)
- OR5E1P (olfactory receptor family 5 subfamily E member 1 pseudogene)
- OR5B1P (olfactory receptor family 5 subfamily B member 1 pseudogene)
- OR5D13 (olfactory receptor family 5 subfamily D member 13)
- OR5W2 (olfactory receptor family 5 subfamily W member 2)
- OR5AN1 (olfactory receptor family 5 subfamily AN member 1)
- OR5BE1P (olfactory receptor family 5 subfamily BE member 1 pseudogene)
- OR5BT1P (olfactory receptor family 5 subfamily BT member 1 pseudogene)
- OR5M12P (olfactory receptor family 5 subfamily M member 12 pseudogene)
- OR5H2 (olfactory receptor family 5 subfamily H member 2)
- OR5B10P (olfactory receptor family 5 subfamily B member 10 pseudogene)
- OR5M1 (olfactory receptor family 5 subfamily M member 1)
- OR5BL1P (olfactory receptor family 5 subfamily BL member 1 pseudogene)
- OR5H7P (olfactory receptor family 5 subfamily H member 7 pseudogene)
- OR5P2 (olfactory receptor family 5 subfamily P member 2)
- OR5M5P (olfactory receptor family 5 subfamily M member 5 pseudogene)
- OR5P1P (olfactory receptor family 5 subfamily P member 1 pseudogene)
- OR5BA1P (olfactory receptor family 5 subfamily BA member 1 pseudogene)
- OR5AC2 (olfactory receptor family 5 subfamily AC member 2)
- OR5H14 (olfactory receptor family 5 subfamily H member 14)
- OR5BK1P (olfactory receptor family 5 subfamily BK member 1 pseudogene)
- OR5AZ1P (olfactory receptor family 5 subfamily AZ member 1 pseudogene)
- OR5H1 (olfactory receptor family 5 subfamily H member 1)
- OR5AQ1P (olfactory receptor family 5 subfamily AQ member 1 pseudogene)
- OR5I1 (olfactory receptor family 5 subfamily I member 1)
- OR5AO1P (olfactory receptor family 5 subfamily AO member 1 pseudogene)
- OR5M6P (olfactory receptor family 5 subfamily M member 6 pseudogene)
- OR5H15 (olfactory receptor family 5 subfamily H member 15)
- OR5H5P (olfactory receptor family 5 subfamily H member 5 pseudogene)
- OR5K3 (olfactory receptor family 5 subfamily K member 3)
- OR5BR1P (olfactory receptor family 5 subfamily BR member 1 pseudogene)
- OR5C1 (olfactory receptor family 5 subfamily C member 1)
- OR5AK2 (olfactory receptor family 5 subfamily AK member 2)
- OR5BS1 (olfactory receptor family 5 subfamily BS member 1)
- OR5B12 (olfactory receptor family 5 subfamily B member 12)
- OR5J2 (olfactory receptor family 5 subfamily J member 2)
- OR5M11 (olfactory receptor family 5 subfamily M member 11)
- OR5D2P (olfactory receptor family 5 subfamily D member 2 pseudogene)
- OR5BP1P (olfactory receptor family 5 subfamily BP member 1 pseudogene)
- OR5AH1P (olfactory receptor family 5 subfamily AH member 1 pseudogene)
- OR5B15P (olfactory receptor family 5 subfamily B member 15 pseudogene)
- OR5K4 (olfactory receptor family 5 subfamily K member 4)
- OR5D17P (olfactory receptor family 5 subfamily D member 17 pseudogene)
- OR5K1 (olfactory receptor family 5 subfamily K member 1)
- OR5D14 (olfactory receptor family 5 subfamily D member 14)
- OR5AK3P (olfactory receptor family 5 subfamily AK member 3 pseudogene)
- OR5G4P (olfactory receptor family 5 subfamily G member 4 pseudogene)
- OR5AP2 (olfactory receptor family 5 subfamily AP member 2)
- OR5AS1 (olfactory receptor family 5 subfamily AS member 1)
- OR5F2P (olfactory receptor family 5 subfamily F member 2 pseudogene)
- OR5D3 (olfactory receptor family 5 subfamily D member 3)
- OR5B19P (olfactory receptor family 5 subfamily B member 19 pseudogene)
- OR5M2P (olfactory receptor family 5 subfamily M member 2 pseudogene)
- OR5BD1P (olfactory receptor family 5 subfamily BD member 1 pseudogene)
- OR5P3 (olfactory receptor family 5 subfamily P member 3)
- OR5M13P (olfactory receptor family 5 subfamily M member 13 pseudogene)
- OR5H4P (olfactory receptor family 5 subfamily H member 4 pseudogene)
- OR5D16 (olfactory receptor family 5 subfamily D member 16)
- OR5BN2P (olfactory receptor family 5 subfamily BN member 2 pseudogene)
- OR5M9 (olfactory receptor family 5 subfamily M member 9)
- OR5AL2P (olfactory receptor family 5 subfamily AL member 2 pseudogene)
- OR5AC1 (olfactory receptor family 5 subfamily AC member 1 (gene/pseudogene))
- OR5G5P (olfactory receptor family 5 subfamily G member 5 pseudogene)
- OR5H6 (olfactory receptor family 5 subfamily H member 6)

Identifier: HGNC group 152
Parent terms: subgroup of Olfactory receptors (OR)
